spermatogenic failure 43
Xenopus laevis, Alliance of Genome Resources disease annotations

A spermatogenic failure characterized by multiple morphologic abnormalities of the flagella resulting in absence of forward motility in spermatozoa and infertility that has material basis in homozygous or compound heterozygous mutation in the SPEF2 gene on chromosome 5p13.2.

Identifier: DOID:0111917
Synonyms: SPEF2-RELATED CONDITION; SPGF43
Parent terms: is a autosomal recessive disease; is a spermatogenic failure
Evidence codes: IEA electronic annotation

Associated genes (1):
- spef2.L (sperm flagellar 2 L homeolog): implicated via orthology, IEA based on SPEF2 (Hsa)
